mannose-1-phosphate guanylyltransferase (GTP) activity
Sus scrofa, Gene Ontology annotations

Catalysis of the reaction: alpha-D-mannose 1-phosphate + GTP = diphosphate + GDP-alpha-D-mannose.

Identifier: GO:0004475
Synonyms: GTP:mannose-1-phosphate guanylyltransferase activity
Parent terms: is a guanylyltransferase activity
Aspect: molecular function
Evidence codes: IBA biological aspect of ancestor; IDA direct assay; IEA electronic annotation

Genes annotated directly (1):
- GMPPB (GDP-mannose pyrophosphorylase B): enables, IDA PMID:11082198; IEA; IBA
